Compound: dihydrotachysterol
Species: Homo sapiens
Database: Probes & Drugs

Targets (7):
- AR (androgen receptor): biochemical pActivity 4.77
- KMT2A (lysine methyltransferase 2A): biochemical pActivity 4.4
- MEN1 (menin 1): biochemical pActivity 4.4
- NR1I2 (nuclear receptor subfamily 1 group I member 2): biochemical pActivity 5.21
- PGR (progesterone receptor): biochemical pActivity 4.95
- RORC (RAR related orphan receptor C): biochemical pActivity 4.53
- VDR (vitamin D receptor): agonist; drug target
